Regulatory T(Treg) cell, Spleen
Homo sapiens, CellMarker 2.0

Cell Ontology: CL:0000815
Papers: scRNA-seq assessment of the human lung, spleen, and esophagus tissue stability after cold preservation. Genome biology 2020 (PMID 31892341)
Tissue: Spleen
Condition: normal

Marker genes (2):
- FOXP3 (forkhead box P3): experiment (PMID 31892341)
- IL2RA (interleukin 2 receptor subunit alpha): experiment (PMID 31892341)
